URB597
Homo sapiens, DGIdb

Targets (4):
- FAAH (fatty acid amide hydrolase): inhibitor; DTC, GuideToPharmacology
- FAAH2 (fatty acid amide hydrolase 2): inhibitor; GuideToPharmacology
- MGLL (monoglyceride lipase): DTC
- TRPA1 (transient receptor potential cation channel subfamily A member 1): activator; GuideToPharmacology
